7-methylguanosine metabolic process
Arabidopsis thaliana, Gene Ontology annotations

The chemical reactions and pathways involving 7-methylguanosine, a modified nucleoside that forms a cap at the 5'-terminus of eukaryotic mRNA.

Identifier: GO:0008618
Synonyms: 7-methylguanosine metabolism
Parent terms: is a purine ribonucleoside metabolic process
Aspect: biological process
Evidence codes: IMP mutant phenotype

Genes annotated directly (1):
- TRM82 (Transducin/WD40 repeat-like superfamily protein): acts upstream of or within, IMP PMID:20836892
